microRNA set: GO0031072 heat shock protein binding
Species: Rattus norvegicus
Database: miEAA, miRWalk GO mature

microRNAs (4):
rno-miR-1-3p, rno-miR-124-3p, rno-miR-134-5p, rno-miR-18a-5p
